GO term: photoreactive repair
Species: Aspergillus nidulans FGSC A4
Database: Gene Ontology annotations
Description: The repair of UV-induced T-T, C-T and C-C dimers by directly reversing the damage to restore the original pyrimidines.
Identifier: GO:0000719
Parent terms: is a pyrimidine dimer repair
Aspect: biological process
Evidence codes: IGI genetic interaction

Genes annotated directly (1):
- ANIA_00387 (deoxyribodipyrimidine photo-lyase PHR1): acts upstream of or within, IGI with EMBL:K01299 PMID:18495868
